Organism: Caenorhabditis elegans
Source: WormBase phenotype annotations

Genes whose perturbation gives this phenotype (44):
- ikb-1 (Death domain-containing protein): (RNAi) WBPaper00040316
- aph-1 (Gamma-secretase subunit aph-1): (RNAi) WBPaper00040316
- xpa-1 (XPA C-terminal domain-containing protein): (RNAi) WBPaper00040316
- smo-1 (Small ubiquitin-related modifier): (RNAi) WBPaper00040316
- fbf-2 (Fem-3 mRNA-binding factor 2): (RNAi) WBPaper00040316
- let-92 (Serine/threonine-protein phosphatase 2A catalytic subunit): (RNAi) WBPaper00040316
- sup-17 (Disintegrin and metalloproteinase domain-containing protein 10 homolog): (RNAi) WBPaper00040316
- rab-7 (Ras-related protein Rab-7a): (RNAi) WBPaper00040316
- W03C9.5 (PTK2): (RNAi) WBPaper00040316
- gld-1 (Female germline-specific tumor suppressor gld-1): (RNAi) WBPaper00040316
- ceh-60 (Homeobox protein ceh-60): (allele) WBPaper00065275
- vps-18 (Vacuolar protein sorting-associated protein 18 homolog): (RNAi) WBPaper00040316
- glp-1 (glp-1/Notch intracellular domain): (RNAi) WBPaper00040316
- nath-10 (RNA cytidine acetyltransferase): (allele) WBPaper00040608
- rab-5 (small monomeric GTPase): (RNAi) WBPaper00040316
- mab-5 (Homeobox protein mab-5): (RNAi) WBPaper00040316
- par-3 (PDZ domain-containing protein;Partitioning defective protein 3): (RNAi) WBPaper00040316
- sur-2 (Mediator of RNA polymerase II transcription subunit 23): (RNAi) WBPaper00040316
- sem-5 (Sex muscle abnormal protein 5): (RNAi) WBPaper00040316
- lag-1 (Suppressor of hairless protein homolog): (RNAi) WBPaper00040316
- set-16 (PHD-type domain-containing protein): (RNAi) WBPaper00040316
- puf-8 (PUM-HD domain-containing protein): (RNAi) WBPaper00040316
- vrp-1 (Vitellogenin Regulating Protein): (allele) WBPaper00065275
- par-6 (Partitioning defective protein 6): (RNAi) WBPaper00040316
- hmp-2 (Armadillo/beta-catenin-like repeat protein;Beta-catenin-like protein hmp-2): (RNAi) WBPaper00040316
- mig-5 (Segment polarity protein dishevelled homolog mig-5): (RNAi) WBPaper00040316
- pos-1 (RNA-binding protein pos-1): (RNAi) WBPaper00040316
- xpg-1 (XPG (Xeroderma Pigmentosum group G) DNA repair gene homolog): (RNAi) WBPaper00040316
- pdi-2 (Protein disulfide-isomerase 2): (RNAi) WBPaper00040316
- C07H6.10 (ncRNA): (RNAi) WBPaper00040316
- sel-8 (Protein lag-3): (RNAi) WBPaper00040316
- par-1 (Serine/threonine-protein kinase par-1): (RNAi) WBPaper00040316
- cgh-1 (ATP-dependent RNA helicase cgh-1): (RNAi) WBPaper00040316
- sur-6 (Serine/threonine-protein phosphatase 2A regulatory subunit sur-6): (RNAi) WBPaper00040316
- fbf-1 (Fem-3 mRNA-binding factor 1): (RNAi) WBPaper00040316
- bet-1 (Bromodomain-containing protein bet-1): (RNAi) WBPaper00040316
- mel-26 (Protein maternal effect lethal 26;Protein roadkill): (RNAi) WBPaper00040316
- lin-44 (Abnormal cell lineage protein 44): (RNAi) WBPaper00040316
- lin-35 (Retinoblastoma-like protein homolog lin-35): (RNAi) WBPaper00040316
- rfp-1 (E3 ubiquitin-protein ligase bre-1): (RNAi) WBPaper00040316
- hus-1 (Checkpoint protein): (RNAi) WBPaper00040316
- rbpl-1 (E3 ubiquitin-protein ligase RBBP6): (RNAi) WBPaper00040316
- mom-2 (Protein mom-2): (RNAi) WBPaper00040316
- egl-18 (Putative transcription factor egl-18): (RNAi) WBPaper00040316

Phenotype: population fitness phenotype
Populations exhibit variations in the ability to survive, grow and reproduce, thus affecting the contribution to the gene pool over generations compared to control populations.  In C. elegans the fitness of a population can by assessed by measuring the rate at which E. coli is consumed.
Identifier: WBPhenotype:0002118
Synonyms: population fitness variant
Parent terms: is a physiology phenotype
